Organism: Homo sapiens
Source: DISEASES (Jensen lab), knowledge channel; confidence from 1 to 5

Genes annotated directly: confidence 5, MedlinePlus (10):
- EIF2AK4 (eukaryotic translation initiation factor 2 alpha kinase 4)
- SELE (selectin E)
- PTGIS (prostaglandin I2 synthase)
- AGTR1 (angiotensin II receptor type 1)
- NOS3 (nitric oxide synthase 3)
- NOS2 (nitric oxide synthase 2)
- EDNRA (endothelin receptor type A)
- BMPR2 (bone morphogenetic protein receptor type 2)
- ATP2B1 (ATPase plasma membrane Ca2+ transporting 1)
- AGT (angiotensinogen)

Further genes annotated to more specific terms (8):
BMPR1B, CBLN2, CAV1, SMAD9, ACVRL1, KCNA5, KCNK3, ENG

Term: hypertension
An artery disease characterized by chronic elevated blood pressure in the arteries.
Identifier: DOID:10763
Synonyms: high blood pressure; high blood pressures; HTN; hyperpiesia; vascular hypertensive disorder
Parent terms: is a artery disease
Child terms with annotated genes: pulmonary hypertension (10)
